# fatty acid elongation, monounsaturated fatty acid

Organism: Bos taurus
Source: Gene Ontology annotations
Aspect: biological process
Evidence codes: IBA biological aspect of ancestor; IEA electronic annotation; ISS sequence or structural similarity

Elongation of a fatty acid chain into which one C-C double bond has been introduced.

Genes annotated directly (5):
- E1BBK7: involved in, IBA
- ELOVL7 (ELOVL fatty acid elongase 7): involved in, IBA; IEA
- ELOVL3 (ELOVL fatty acid elongase 3): involved in, IBA; IEA
- ELOVL6 (ELOVL fatty acid elongase 6): involved in, IEA
- ELOVL5 (ELOVL fatty acid elongase 5): involved in, ISS; IBA; IEA

Identifier: GO:0034625
Parent terms: is a fatty acid elongation, unsaturated fatty acid
